Organism: Homo sapiens
Source: Comparative Toxicogenomics Database

Marker or mechanism genes (10):
- FASLG (Fas ligand): PMID 15063428
- APOE (apolipoprotein E): PMID 18022660
- HMOX1 (heme oxygenase 1): PMID 17095719
- TP53 (tumor protein p53): PMID 16973168
- MRAS (muscle RAS oncogene homolog): PMID 19198612
- CD163 (CD163 molecule): PMID 17095719
- AGT (angiotensinogen): PMID 12911327
- PODXL (podocalyxin like): PMID 22016802
- GSTP1 (glutathione S-transferase pi 1): PMID 16973168
- CCL2 (C-C motif chemokine ligand 2): PMID 18022660

Therapeutic target genes (1):
- PLAU (plasminogen activator, urokinase): PMID 10512912

Disease: Carotid Artery Diseases
Identifier: MESH:D002340
